Caracara plancus: curated Gene Ontology annotations
Source: UniProt-GOA
Evidence codes: ISS sequence or structural similarity

mitochondrial inner membrane (cellular component, GO:0005743)
- MT-CYB (Cytochrome b): located in, ISS
